Set: Rickets
Species: Homo sapiens
Database: Enrichr library DisGeNET
Set type: genes associated with a disease
Resource: https://www.disgenet.org

Genes (33):
- BGLAP (bone gamma-carboxyglutamate protein)
- VDR (vitamin D receptor)
- OCRL (OCRL inositol polyphosphate-5-phosphatase)
- FGFR1 (fibroblast growth factor receptor 1)
- LRP2 (LDL receptor related protein 2)
- CLCN5 (Cl-/H+ antiporter 5)
- EHHADH (enoyl-CoA hydratase and 3-hydroxyacyl CoA dehydrogenase)
- CYP24A1 (cytochrome P450 family 24 subfamily A member 1)
- HLA-DRB1 (major histocompatibility complex, class II, DR beta 1)
- CTNS (cystinosin, lysosomal cystine transporter)
- PTH (parathyroid hormone)
- CYP2B6 (cytochrome P450 family 2 subfamily B member 6)
- EPHX1 (epoxide hydrolase 1)
- BAAT (bile acid-CoA:amino acid N-acyltransferase)
- SLC34A3 (solute carrier family 34 member 3)
- FGF23 (fibroblast growth factor 23)
- CYP2R1 (cytochrome P450 family 2 subfamily R member 1)
- RNU4ATAC (RNA, U4atac small nuclear)
- CYP27B1 (cytochrome P450 family 27 subfamily B member 1)
- SLC4A1 (solute carrier family 4 member 1 (Diego blood group))
- FAM20C (FAM20C golgi associated secretory pathway kinase)
- TJP2 (tight junction protein 2)
- ALPL (alkaline phosphatase, biomineralization associated)
- PTH1R (parathyroid hormone 1 receptor)
- SLC34A1 (solute carrier family 34 member 1)
- SNX10 (sorting nexin 10)
- PHEX (phosphate regulating endopeptidase X-linked)
- ADAMTS2 (ADAM metallopeptidase with thrombospondin type 1 motif 2)
- HNF4A (hepatocyte nuclear factor 4 alpha)
- DMP1 (dentin matrix acidic phosphoprotein 1)
- RAPGEF5 (Rap guanine nucleotide exchange factor 5)
- ATP7A (ATPase copper transporting alpha)
- TALDO1 (transaldolase 1)
